Organism: Drosophila melanogaster
Source: Gene Ontology annotations
Aspect: molecular function
Evidence codes: IBA biological aspect of ancestor; IEA electronic annotation; ISS sequence or structural similarity

Genes annotated directly (1):
- Acsf2 (Acyl-CoA synthetase family member 2): enables, IEA; ISS; IBA

GO term: medium-chain fatty acid-CoA ligase activity
Catalysis of the reaction: a medium-chain fatty acid + ATP + CoA = a medium-chain fatty acyl-CoA + AMP + diphosphate. A medium-chain fatty acid has an aliphatic tail containing 6 to 12 carbons.
Identifier: GO:0031956
Synonyms: medium-chain fatty-acid-CoA ligase activity; medium-chain-fatty-acid-CoA ligase activity
Parent terms: is a fatty acid-CoA ligase activity
